# FOXP1 (forkhead box P1) (part 4 of 4)

Organism: Homo sapiens
Source: UniBind robust binding sites
Method: ChIP-seq peaks with a well-placed motif match, within 1000 bases of a transcription start site; from most of the collection's experiments

Genes with a site, most supported first, continued:
ENSG00000206417, TMCC1-DT, VPS51P10, ATP2C1, ENSG00000284095, NPHP3, NPHP3-AS1, NPHP3-ACAD11, ENSG00000201827, TF, SLCO2A1, ANAPC13, CEP63, ENSG00000288700, PPP2R3A, STAG1, STAG1-DT, NCK1, NCK1-DT, ESYT3, CEP70, FAIM, MRPS22, NMNAT3, ENSG00000249540,
RASA2, LOC105374134, XRN1, ENSG00000242390, PLS1, PLOD2, PLSCR1, PLSCR5, HLTF, HLTF-AS1, CP, TM4SF1, TM4SF1-AS1, TM4SF4, EEF1A1P45, WWTR1, WWTR1-AS1, PFN2, SERP1, SELENOT, ENSG00000244265, SETP11, P2RY13, AADACP1, AADAC,
SUCNR1, ENSG00000289315, MBNL1-AS1, MBNL1, RPL21P42, MME, PLCH1-AS1, MISO1, ENSG00000240875, LINC00880, CCNL1, RNA5SP146, AC092944.1, SLC66A1LP, GFM1, ENSG00000243675, AC080013.3, TRIM59, TRIM59-IFT80, SPTSSB, SLITRK3, LRRC77P, GOLIM4, LRRC34, LRRIQ4,
SAMD7, GPR160, PHC3, SLC7A14-AS1, SLC2A2, TMEM212, RPS27AP8, TNFSF10, LINC02068, NAALADL2, AC008180.2, AC104640.1, AC117465.1, LOC124900562, LINC02015, KCNMB2, ZMAT3, LOC124900560, KCNMB3, ZNF639, H3P13, DNAJC19, SOX2-OT, MCCC1, B3GNT5,
KLHL24, YEATS2, DVL3, ABCF3, ALG3, EEF1AKMT4, EEF1AKMT4-ECE2, FAM131A, C3orf70, EHHADH, MIR5588, MAP3K13, IGF2BP2, DGKG, AHSG, HRG, KNG1, ENSG00000226652, RFC4, BCL6, ENSG00000289331, ENSG00000290021, AC068295.1, ENSG00000224187, AC092941.1,
AC092941.2, AC022498.1, LPP, TP63, TMEM207, CCDC50, ENSG00000229155, LINC02028, LOC102724877, ENSG00000232874, ENSG00000289385, LINC02037, LSG1, XXYLT1-AS2, RN7SL36P, RNU6-25P, LOC124909475, RN7SL73P, ENSG00000282206, ENSG00000289929, ENSG00000289747, UBXN7-AS1, AC092933.2, PIGX, CEP19,
MIR4797, BDH1, MIR922, AC055764.2, DRC9, RPL35A, PIGG, ZNF721, PCGF3-AS2, SLC26A1, ENSG00000215367, SPON2, UVSSA, RN7SL589P, RNF4, ADD1, ENSG00000249673, RGS12, ENSG00000249522, STX18, STX18-AS1, EVC, EVC2, JAKMIP1, C4orf50,
JAKMIP1-DT, WFS1, S100P, ENSG00000279859, BLOC1S4, ABLIM2, ENSG00000290015, RNA5SP152, TRMT44, ENSG00000249219, SLC2A9, MIR3138, AC007370.1, BOD1L1, MIR5091, FBXL5, CD38, ENSG00000286280, QDPR, CLRN2, ENSG00000283219, LAP3, MED28, MED28-DT, NCAPG,
DCAF16, GBA3, DHX15, AC133961.1, RBPJ, PGCKA1, RELL1, ENSG00000279386, ENSG00000280015, RNA5SP158, TLR6, FAM114A1, MIR574, TMEM156, KLHL5, AC108471.3, SMIM14, SMIM14-DT, UBE2K, RN7SL558P, N4BP2, ENSG00000205794, LINC02265, TMEM33, ENSG00000249771,
ATP8A1, GNPDA2, COMMD8, LOC107986277, NIPAL1, CNGA1, OCIAD1, SNORA26, DANCR, LOC107986281, MIR4449, LOC124900185, LOC100506444, ENSG00000287534, AC111194.1, SRD5A3, ENSG00000288695, RNU6-652P, EXOC1-AS1, PAICS, HOPX, POLR2B, NOA1, LOC105377261, CENPC,
LOC100422188, ENSG00000249472, UGT2B10, ENSG00000248547, UGT2A3, ENSG00000251685, UGT2B7, UGT2B11, ENSG00000249763, ENSG00000215110, ENSG00000249956, UGT2A3P7, SULT1E1, CABS1, RNU6-784P, AC009570.1, RUFY3, ALB, AFP, AFM, CXCL8, BTC, G3BP2, USO1, NUP54,
ENSG00000286074, FAM47E, FAM47E-STBD1, SOWAHB, CCNI, ENSG00000289496, CCNG2, ENSG00000289379, MRPL1, PAQR3, ENSG00000249307, ANTXR2, RASGEF1B, RPL7AP26, COPS4, PLAC8, ENSG00000250677, COQ2, HELQ, MRPS18C, WDFY3, AFF1, C4orf36, SCPPPQ1, SPP1,
RNU6-112P, LOC105377329, RAP1GDS1, ENSG00000214559, ENSG00000289532, EIF4E, AC019131.1, METAP1, MIR3684, AC019131.2, ADH4, ADH6, MTTP, TRMT10A, H2AZ1, ENSG00000245322, PPP3CA, PPP3CA-DT, BANK1, ENSG00000224207, CXXC4-AS1, CXXC4, GSTCD, INTS12, TBCK,
AIMP1, GIMD1, CYP2U1-AS1, RPL34, RPL34-DT, OSTC, MCUB, CFI, ENSG00000285330, GAR1, GAR1-DT, LOC105377366, ALPK1, ANK2, CAMK2D, MAD2L1, ENSG00000250938, CCNA2, BLTP1, LOC124900774, ENSG00000251526, LINC01091, FAT4, HSPA4L, PLK4,
LARP1B, ENSG00000241411, ENSG00000288785, RNU6-506P, NDUFC1, ENSG00000145391, AC112236.2, MGST2, ELMOD2, ENSG00000249661, TBC1D9, ENSG00000273472, AC097658.3, SMARCA5, OTUD4, ENSG00000151611, C4orf51, ZNF827, LSM6, ENSG00000250357, RNU7-197P, RPS3A, FHIP1A-DT, LINC02273, AC080078.1,
TMEM154, FGB, FGG, PDGFC, ENSG00000250622, GASK1B, TMEM144, PSME2P3, ENSG00000250027, NAF1, TMEM192, RNY4P17, LINC02275, SAP30, FBXO8, CEP44, MARK2P4, SPATA4, SPCS3, SPCS3-AS1, LOC105377557, NEIL3, WWC2-AS2, CLDN22, CDKN2AIP,
ING2, ING2-DT, LOC124900824, IRF2, IRF2-DT, AC099343.4, ENSG00000271538, ENSG00000254233, CENPU, ACSL1, UFSP2, CFAP96, SORBS2-AS1, KLKB1, F11, AC107050.1, ENSG00000249539, LRRC14B, SDHA, CCDC127, ENSG00000260774, ENSG00000286001, ENSG00000248925, PDCD6, PDCD6-AHRR,
SLC9A3-OT1, ENSG00000225138, MIR4456, ZDHHC11B, LOC124906471, CLPTM1L, ENSG00000286388, LPCAT1, ENSG00000288549, NDUFS6, AC025187.1, UBE2QL1, TENT4A, ENSG00000279002, CMBL, MARCHF6, MARCHF6-DT, LINC02212, DAP, DAP-DT, DNAH5, TRIO, OTULIN, OTULIN-DT, ENSG00000250247,
RETREG1, RETREG1-AS1, MYO10, BASP1, BASP1-AS1, LOC646012, CDH18, AC091885.2, PURPL, AC109472.1, SUB1, ENSG00000250767, AMACR, ENSG00000289791, LOC124900957, IL7R, UGT3A1, SKP2, LMBRD2, ENSG00000242292, ENSG00000248461, ENSG00000250629, AC008964.1, DAB2, ENSG00000289699,
AC008945.1, ENSG00000289206, ENSG00000286656, ENSG00000251131, ZBTB35, HMGCS1, TMEM267, AC114956.3, PAIP1, MRPS30, MRPS30-DT, PELO, ITGA1, PELO-AS1, AC008966.2, MOCS2, MOCS2-DT, FST, NDUFS4, AC025175.1, AC034238.2, PLPP1, SLC38A9, MAP3K1, GPBP1,
LINC02225, PDE4D-AS1, PDE4D, RPL31P8, PART1, ENSG00000273701, ENSG00000275634, DEPDC1B, ENSG00000287434, ENSG00000288643, IPO11, RPL35AP14, ADAMTS6, NLN, SGTB, SREK1, AC025442.1, AC024581.1, PIK3R1, ENSG00000248884, CENPH, ENSG00000280187, MCCC2, ENSG00000242602, MIR4804,
ENSG00000272081, ARHGEF28, ENSG00000271714, ENSG00000242198, POC5, F2RL1, ENSG00000289924, S100Z, ARSB, LOC124901013, THBS4-AS1, ENSG00000251675, ZFYVE16, ENSG00000289317, AC008434.1, RASGRF2, ZCCHC9, CKMT2-AS1, SSBP2, ATG10, ENSG00000251495, XRCC4, TMEM167A, VCAN, ENSG00000245526,
MEF2C, LYSMD3, LUCAT1, ARB2A, ARB2A-DT, ARSK, SKIC3, RFESD, RHOBTB3, AC008592.2, LNPEP, RIOK2, AC008883.3, RGMB-AS1, ENSG00000251026, FBXL17, ENSG00000286503, FER, ENSG00000286882, PJA2, TMEM232, STARD4-AS1, NREP, APC, REEP5,
TRIM36, FEM1C, TMED7, TMED7-TICAM2, LOC124901048, ATG12, AP3S1, ARL14EPL, SEMA6A-AS1, RPL35AP15, AC093295.1, DMXL1, ENSG00000249494, TNFAIP8, LOX, SNX24, ZNF608, ENSG00000248752, ENSG00000250602, C5orf63, ENSG00000279446, CTXN3, HINT1, LYRM7, ACSL6-AS1,
LINC02863, LEAP2, ATP6V0E1P1, AFF4, HSPA4, ENSG00000279691, AC113410.4, TCF7, ENSG00000250564, AC005355.1, JADE2, IL9, TGFBI, VTRNA2-1, Vault-3, SMAD5, SMAD5-AS1, ENSG00000274934, ENSG00000277524, ENSG00000287067, FAM13B, ENSG00000246323, BRD8, CDC23, CTNNA1,
CTNNA1-AS1, SLC23A1, SPATA24, ENSG00000286403, UBE2D2, CXXC5-AS1, IGIP, ANKHD1, ANKHD1-EIF4EBP3, EIF4EBP3, CD14, TMCO6, ZMAT2, VTRNA1-1, ENSG00000292256, VTRNA1-2, RELL2, HDAC3, ENSG00000280047, ARHGAP26, MIR5197, HMHB1, LARS1, ENSG00000247199, ABLIM3,
MIR145, ENSG00000241907, ENSG00000254333, IRGM, RN7SKP232, ATOX1, G3BP1, LOC100652758, GLRA1, RPL21P57, MIR378H, GEMIN5, HAVCR1, AC025437.3, EBF1, LINC02202, ENSG00000249738, PWWP2A, ZBED8, MIR3142HG, MIR3142, ENSG00000118990, HMMR, NUDCD2, AC008601.1,
LCP2, DUSP1, BOD1, LINC01484, LINC01485, CPEB4, AC091393.2, SFXN1, ENSG00000280139, FGFR4, NSD1, F12, DDX41, RMND5B, NHP2, ENSG00000289726, CLK4, HNRNPH1, HMGB3P22, CBY3, ENSG00000248717, LINC01962, ENSG00000250222, AC008443.4, AC008443.9,
MIR4638, ENSG00000285578, DUSP22, ENSG00000287265, AL357054.4, ENSG00000289842, FOXQ1, GMDS, GMDS-DT, WRNIP1, SERPINB6, ENSG00000270504, RPS25P7, NRN1, AL031123.5, AL136361.1, ENSG00000203498, RREB1, ENSG00000230570, RIOK1, CAGE1, DSP, BLOC1S5, BLOC1S5-TXNDC5, EEF1E1,
LOC105374910, ENSG00000265818, SLC35B3, ENSG00000285219, TFAP2A-AS2, GCNT2, MAK, ELOVL2-AS1, AL445430.2, THAP12P5, HIVEP1, AL008729.2, ENSG00000145979, ENSG00000289257, SIRT5, MCUR1-AS1, JARID2, ENSG00000271888, RNU6-645P, RNU6-1114P, DEK, LNC-LBCS, E2F3, ENSG00000289981, AL031767.1,
AL512380.2, ENSG00000260455, LOC105374971, NRSN1, KAAG1, DCDC2, ALDH5A1, KIAA0319, TDP2, ACOT13, GMNN, CMAHP, AL022170.1, SCGN, ENSG00000290217, H2BC2P, H2AC2P, SLC17A3, ENSG00000242387, SLC17A2, LINC02980, H4C2, H2AC4, ENSG00000234816, H2BC3,
H4C3, H2AC6, H2BC4, H1-4, ENSG00000216331, H2BC8, H2AC8, H1-3, H3C8, BTN2A3P, HCG11, HMGN4, ABT1, LINC00240, ENSG00000287966, H2BC12, MIR3143, H2AC12, ZNF184, AL021918.5, H2BC13, H3C10, ZNF165, AL358933.1, ZSCAN16-AS1,
ZKSCAN8, ZSCAN26, ENSG00000276302, ZSCAN31, ENSG00000290051, ZKSCAN3, ZSCAN12, ENSG00000286819, Z98745.2, SCAND3, SCAND3-AS1, LINC00533, ENSG00000224157, HCG15, AL645939.5, PPP1R11, RNF39, TRIM40, TRIM15, ENSG00000236603, PRR3, GNL1, HCG20, DDR1, MCCD1,
DDX39B, DDX39B-AS1, SNORD84, LTB, AIF1, ABHD16A, ENSG00000204422, ENSG00000255552, VWA7, SNORD48, SNHG32, C2, ENSG00000244255, CFB, WHR1, DXO, PPT2, PPT2-EGFL8, LOC100507547, ENSG00000285085, RNF5, AGPAT1, GPSM3, PSMB8-AS1, PSMB8,
PSMB9, LINC03219, ENSG00000289559, BRD2, RNY4P10, SLC39A7, RXRB, PFDN6, WDR46, MIR6834, RGL2, ENSG00000289100, TAPBP, KIFC1, PHF1, CUTA, ZBTB9, ENSG00000274259, UQCC2, SPDEF, ILRUN, ILRUN-AS1, BLTP3A, DEF6, FKBP5,
MAPK14, BRPF3, ENSG00000246982, CDKN1A, DINOL, CCDC167, ZFAND3, ZFAND3-DT, GLO1, SAYSD1, ENSG00000237947, NFYA, OARD1, LINC01276, MDFI, BYSL, MED20, ENSG00000288721, TAF8, MRPS10, TBCC, CUL7, MRPL2, KLC4, SRF,
ZNF318, ENSG00000287055, ABCC10, XPO5, POLH, MAD2L1BP, GTPBP2, EXOSC8P1, AL136131.2, VEGFA, AL136131.3, SCIRT, ENSG00000231881, AL109615.4, TMEM63B, MRPL14, SLC29A1, CDC5L, ENSG00000286417, SUPT3H, ENPP4, AL035701.1, CYP39A1, SLC25A27, MEP1A,
ENSG00000270761, ADGRF4, PTCHD4, AL353138.1, CRISP3, LOC100505985, IL17F, ENSG00000218363, ENSG00000289276, EFHC1, LOC730101, FBXO9, LOC128031835, GCLC, LRRC1, TINAG, ENSG00000218980, BAG2, ENSG00000226803, RAB23, ENSG00000218617, PTP4A1, ENSG00000289911, ENSG00000262651, ENSG00000227706,
AL713998.4, AL646090.2, LMBRD1, SMAP1, LOC100132834, LINC00472, OGFRL1, SLC17A5, COX7A2, ENSG00000261970, ENSG00000279659, SH3BGRL2, LOC124900219, ENSG00000219702, LINC02542, IBTK, DOP1A, AL034347.1, CEP162, SNX14, SNHG5, ORC3, RARS2, CNR1, RN7SL336P,
PM20D2, PM20D2-AS1, UBE2J1, ENSG00000237027, MIR4464, ENSG00000289988, ENSG00000233797, NDUFAF4, MMS22L, MIR2113HG, PNISR, ENSG00000228506, LOC105377918, HACE1, LIN28B, LIN28B-AS1, ENSG00000290011, RNU6-1106P, RPL35P3, ENSG00000284999, PRDM1, RTN4IP1, QRSL1, LINC02532, BEND3,
RPL23AP50, RNU6-770P, SESN1, CEP57L1, FIG4, AK9, ENSG00000286691, SLC60A2, SLC60A2-DT, TRAF3IP2, FYN, LOC105377953, LOC124901497, LINC02518, ENSG00000236347, LINC02541, LINC02880, FRK, CEP85L, AL357513.1, SERINC1, PKIB, ENSG00000279114, HEY2, NCOA7-AS1,
KIAA0408, ENSG00000226149, SMLR1, EPB41L2, AKAP7, MED23, ENPP3, CCN2, LINC01013, ENSG00000280155, EEF1A1P36, VNN2, TBPL1, LOC128092253, SLC2A12, ENSG00000220378, ENSG00000290029, LINC01010, AL121970.1, HBS1L, LOC101928373, AL360178.2, BCLAF1, LOC124901408, ENSG00000286646,
AL135902.2, ENSG00000220412, ENSG00000218499, HEBP2, ENSG00000215878, NHSL1, ENSG00000272446, TXLNB, LINC01625, ADGRG6, AIG1, ENSG00000229017, ADAT2, RNA5SP221, ENSG00000289850, ADGB, AL138916.2, STXBP5-AS1, UST, ENSG00000219487, ZC3H12D, ENSG00000289045, AL078581.3, KATNA1, NUP43,
PCMT1, IYD, LOC102723831, RMND1, CCDC170, SYNE1, ENSG00000288520, CNKSR3, LOC101928868, SCAF8, ENSG00000287092, ENSG00000289830, ARID1B, AL355297.2, MIR4466, TMEM242, ENSG00000271040, SNX9, AL391863.1, SERAC1, GTF2H5, SRP72P2, LOC124901447, DYNLT1, RSPH3,
TAGAP-AS1, TAGAP, ENSG00000288845, ENSG00000226032, WTAP, ACAT2, SOD2-OT1, SOD2, SNORA29, IGF2R, SLC22A3, LPAL2, AL109933.1, MAP3K4-AS1, PACRG, PRKN, QKI, ENSG00000270419, PRR18, LOC107986669, ENSG00000280057, RPS6KA2-IT1, MIR3939, CEP43, Z94721.1,
ENSG00000272980, Z94721.3, UNC93A, LOC441179, LINC01558, AFDN, ENSG00000235994, FRMD1, ENSG00000226445, PHF10, AL354892.1, AL354892.2, LINC00242, AL078605.1, AL731684.1, LOC105375118, ADAP1, GPER1, INTS1, SNX8, CHST12, LFNG, MIR4648, RNF216P1, AC092171.4,
ENSG00000273084, FBXL18, CCZ1, AC004895.1, CCZ1B, ENSG00000244167, UMAD1, ENSG00000283549, ENSG00000233108, COXFA4, AC007029.1, PHF14, TAS2R2, CRPPA, LOC101927609, ENSG00000283321, LINC02889, RAPGEF5, IL6, KLHL7, ENSG00000230658, ENSG00000289109, TRA2A, LINC03007, ENSG00000288962,
ENSG00000213786, ENSG00000253552, HOXA5, CPVL, CHN2, AC004593.2, PRR15, ENSG00000223813, ENSG00000227014, ENSG00000244480, AC005154.4, GARS1, AVL9, LSM5, NT5C3A, RN7SL505P, NCAPD2P1, RN7SL132P, LINC03013, SEPTIN7, SEPTIN7-DT, MATCAP2, GPR141, ENSG00000290149, SFRP4,
TRGV9, YAE1-DT, YAE1, ENSG00000188185, ENSG00000290065, C7orf25, DBNL, ENSG00000288746, OGDH, AC013436.1, IGFBP1, ENSG00000242552, TNS3, UPP1, AC020743.1, DDC, GRB10, ENSG00000288798, AC005999.1, EGFR-AS1, SUMF2, LINC02848, AC092634.4, ENSG00000229064, ENSG00000282381,
CRCP, ENSG00000290090, LOC100996437, ENSG00000289015, RABGEF1, AC027644.3, ENSG00000232546, SBDS, ENSG00000291153, PMS2P4, CALN1, ENSG00000270694, SBDSP1, TYW1B, POM121, BCL7B, STX1A, ABHD11, EIF4H, GTF2I, PMS2P3, TMEM120A, ENSG00000290729, HSPB1, ZP3,
AC004921.2, RSBN1L, APTR, PHTF2, MAGI2, MAGI2-AS3, RPL7P30, DMTF1, DMTF1-AS1, TMEM243, ABCB1, RUNDC3B, DBF4, SLC25A40, ADAM22, AC003991.1, STEAP2, CFAP69, ENSG00000289836, AC002064.2, ENSG00000105793, ENSG00000280440, CDK14, FZD1, AKAP9,
CYP51A1, CYP51A1-AS1, GATAD1, TMBIM7P, PEX1, RBM48, FAM133B, CDK6, SAMD9L, HEPACAM2, VPS50, BET1, PPP1R9A, RNU6-532P, SDHAF3, ASNS, BRI3, KPNA7, ARPC1A, ENSG00000284292, LOC105375421, PDAP1, BUD31, ZNF394, ZKSCAN5,
ZNF655, ENSG00000272647, LOC105375423, ZKSCAN1, TAF6, CNPY4, MBLAC1, AC073842.2, TRAPPC14, PCOLCE, GNB2, GIGYF1, EPO, MUC12-AS1, TRIM56, SERPINE1, VGF, PLOD3, ZNHIT1, AZGP1P2, ENSG00000232445, ALKBH4, LRWD1, MIR5090, POLR2J3-UPK3BL2,
POLR2J3, NAPEPLD, ENSG00000236848, ENSG00000289956, PSMC2, ENSG00000235354, SRPK2, ENSG00000242154, PUS7, ATXN7L1, CDHR3, SYPL1, BCAP29, AC004839.2, PNPLA8, DOCK4, ZNF277, ENSG00000180019, LOC128031837, ENSG00000288640, SAMTOR, ENSG00000270997, FOXP2, MDFIC, TFEC,
CAPZA2, RNA5SP239, ENSG00000275359, ENSG00000287829, CPED1, WNT16, ENSG00000227573, WASL, WASL-DT, RBM28, RNU7-27P, ENSG00000242588, ENSG00000273270, ENSG00000244556, AHCYL2, TMEM209, SSMEM1, MKLN1, MKLN1-AS, FLJ40288, PLXNA4, AKR1B10, CALD1, AC083870.1, RNF14P4,
AC015987.1, MTPN, ENSG00000289600, AKR1D1, RPS17P12, TRIM24, UBN2, LUC7L2, FMC1, FMC1-LUC7L2, KDM7A, KDM7A-DT, MKRN1, BRAF, AC004918.4, TRBV5-3, TRBV30, ENSG00000289938, TCAF1, OR2F1, ARHGEF5, ENSG00000244479, ENSG00000284644, EZH2, RNY4,
RNY1, GHET1, ZNF282, ZNF212, ENSG00000288997, ZNF767P, KRABD3, ACTR3C, LRRC61, ENSG00000188707, ZNF775, ZNF775-AS1, ENSG00000284048, ABCB8, AC010973.1, NUB1, WDR86, WDR86-AS1, ENSG00000240132, PRKAG2, ENSG00000239911, GALNT11, KMT2C, FABP5P3, XRCC2,
RN7SL845P, PAXIP1, PAXIP1-DT, ENSG00000278998, LOC389602, ENSG00000243479, ENSG00000229365, ENSG00000289418, ZNF596, ENSG00000223508, AC004908.2, ENSG00000288985, ENSG00000279852, ANGPT2, AGPAT5, ENSG00000249898, ENSG00000291048, PRAG1, CLDN23, ENSG00000248538, RNU6-1084P, FAM167A-AS1, AC069185.1, CTSB, ENSG00000255144,
DLC1, AC011586.1, FGF20, MICU3, ENSG00000289225, VPS37A, CNOT7, SLC7A2, MTUS1, MTUS1-DT, ENSG00000254054, PCM1, ASAH1, SH2D4A, CSGALNACT1-AS1, DMTN, NUDT18, REEP4, AC087854.1, AC037459.4, SORBS3, AC105046.1, ENSG00000253125, RN7SL303P, LOC254896,
ENSG00000284956, CHMP7, NEFL, PPP2R2A, DPYSL2, CHRNA2, CLU, MIR3622B, MIR3622A, ESCO2, RNU6-1276P, NUGGC, ZNF395, RPL36AP32, KIF13B, MIR3148, MBOAT4, AC090820.2, UBXN8, WRN, PURG, RNF122, LOC124902062, AC124067.4, AC137579.2,
PLPBP, RN7SL709P, EIF4EBP1, AP006545.3, RNU6-323P, DDHD2, AC084024.4, LETM2, AC069120.1, AC087518.1, TCIM, KAT6A, POLB, VDAC3, AC103843.1, FNTA, POMK, ATP6V1G1P2, ENSG00000248347, ENSG00000253817, SPIDR, ENSG00000286878, SNTG1, ENSG00000289095, ENSG00000253924,
RB1CC1, ENSG00000288818, MRPL15, LINC00968, ENSG00000253821, AC104051.1, UBXN2B, CYP7A1, SDCBP, CA8, CHD7, LINC00251, MTFR1, TRIM55, VCPIP1, C8orf44-SGK3, C8orf44, SGK3, CSPP1, COPS5, AC022874.1, SLCO5A1, SLCO5A1-AS1, ENSG00000288966, LACTB2,
XKR9, ENSG00000285579, TERF1, RDH10, RDH10-AS1, STAU2-AS1, UBE2W, ENSG00000258677, ENSG00000286113, ELOC, PEX2, ENSG00000288756, AC062004.1, PKIA, IL7, ENSG00000285744, LOC101927040, LOC124901966, AC009812.1, ZNF704, LOC105375924, SLC10A5, CHMP4C, SNX16, LINC02235,
E2F5, CA13, ENSG00000258256, WWP1, ENSG00000254088, TMEM64, OTUD6B, OTUD6B-AS1, MIR4661, SLC26A7, CIBAR1, CIBAR1-DT, RBM12B, RBM12B-DT, RBM12B-AS1, RPL34P18, GEM, FSBP, VIRMA, VIRMA-DT, PLEKHF2, CFAP418, CFAP418-AS1, NIPAL2, RPL19P14,
COX6C, AC105328.1, RNF19A, MIR4471, PABPC1, YWHAZ, SLEAR, ENSG00000202360, UBR5, ENSG00000253633, RNU6-1224P, KLF10, LOC101927245, ENSG00000253320, FZD6, LOC105369147, ENSG00000255105, AC091010.1, NUDCD1, SYBU, ENSG00000248050, EXT1, MAL2, SNTB1-AS2, ENSG00000253819,
ZHX2, ENSG00000272384, DERL1, ZHX1, ATAD2, KLHL38, TMEM65, NSMCE2, WASHC5, ENSG00000253111, PCAT2, POU5F1B, CCAT2, CASC11, MYC, ENSG00000243402, AF228727.1, PHF20L1, RPL32P20, ENSG00000283197, ZFAT, AC083843.2, CHRAC1, ENSG00000280035, ENSG00000243328,
ZNF696, ENSG00000272172, MAFA, ZC3H3, RN7SKP175, AC067930.8, EEF1D, TIGD5, PUF60, ENSG00000287222, AC234917.1, PLEC, SHARPIN, MAF1, MROH1, ADCK5, VPS28, ZFTRAF1, AC084125.1, C8orf82, RPL8, MIR6850, C8orf33, DDX11L5, KANK1,
LOC124902108, AL161725.2, RNU6-1327P, RN7SL592P, ENSG00000232104, PLPP6, MIR101-2, AL158147.1, AL136980.1, BRD10, MIR4665, RANBP6, UHRF2, RPL23AP57, ENSG00000232946, DMAC1, LURAP1L-AS1, CNTLN, HAUS6, MLLT3, FOCAD-AS1, SNORA30B, ENSG00000277653, AL451137.2, IFT74,
PLAA, IFT74-AS1, C9orf72, ENSG00000280683, TZMP1, NDUFB6, CHMP5, BAG1, UBE2R2, RNU4ATAC11P, SNORD121B, GALT, ENSG00000258728, RUSC2, HRCT1, PAX5, ENSG00000232920, ZCCHC7, LOC105376034, RNU6-677P, AL513165.1, TOMM5, ENSG00000256966, SHB, ENSG00000291061,
ENSG00000176007, ENSG00000243085, ENSG00000237846, ENSG00000284116, FRG1JP, ZNG1E, PABIR1, FXN, ENSG00000285130, MAMDC2-AS1, KLF9, ENSG00000229814, ABHD17B, C9orf85, GDA, LOC101927234, ALDH1A1, AL451127.2, AL451127.1, LOC101927358, RORB, TRPM6, OSTF1, RFK, PCA3,
PRUNE2, VPS13A-AS1, CEP78, ENSG00000289440, LNCARSR, TLE1, TLE1-DT, FRMD3, UBQLN1, UBQLN1-AS1, GKAP1, LOC124900638, KIF27, QNG1, ISCA1, TUT7, AL353752.2, CTSL, SPIN1, LOC124902204, AL390791.1, MIR3153, SECISBP2, SYK, AL355607.1,
ENSG00000289123, IARS1, RNU6-714P, ZNF484, ALOX15P2, FGD3, ENSG00000200570, AL583839.1, MIRLET7F1, MIRLET7A1, MIRLET7D, LINC02603, PCAT7, AL807757.2, AL353768.2, ENSG00000158169, AL161729.2, PTCH1, AL161729.1, AL354861.3, SLC35D2, PRXL2C, TSTD2, NCBP1, MIR6854,
TEX10, MSANTD3, PLPPR1, ENSG00000230328, NIPSNAP3B, ABCA1, AL359182.1, FSD1L, TAL2, TMEM38B, ENSG00000234323, RAD23B, ELP1, ABITRAM, EPB41L4B, ENSG00000213539, PALM2AKAP2, PTGR1, SHOC1, RNU6-710P, ENSG00000259953, HSDL2, ENSG00000230185, INIP, SNX30,
ZNF883, ENSG00000291094, ZFP37, RNF183, RGS3, ENSG00000237073, ENSG00000227482, AMBP, KIF12, ORM1, ORM2, TMEM268, ENSG00000289735, PSMD5, C5, GSN, NDUFA8, MORN5, AL359636.2, ZBTB6, MIR7150, PSMB7, ENSG00000236643, PBX3, ENSG00000229582,
AL589923.1, AL356309.2, NIBAN2, STXBP1, TOR2A, FPGS, ST6GALNAC6-1, SLC25A25, NAIF1, GOLGA2, SWI5, SLC27A4, GLE1, SPTAN1, LOC101929270, DYNC2I2, SET, TBC1D13, ENDOG, LRRC8A, KYAT1, PHYHD1, ENSG00000204055, LINC01503, ENSG00000226355,
LOC124900275, LOC105376292, FNBP1, AL136141.1, RNU6-881P, FAM78A, ENSG00000289000, PRRC2B, POMT1, RAPGEF1, RN7SL328P, SETX, MIR548AW, RALGDS, SURF4, FAM163B, DBH-AS1, VAV2, BRD3OS, BRD3, TMEM250, GPSM1, EGFL7, DIPK1B, TMEM141,
ENSG00000272896, CCDC183, ENSG00000273066, FBXW5, C8G, AL807752.2, SSNA1, ANAPC2, RNF224, NELFB, MT-TF, MT-RNR1, MT-ND1, MT-TL1, PLCXD1, PPP2R3B, AL732314.6, P2RY8, ENSG00000169084, ZBED1, GYG2, ARSH, ARSF, MID1, LOC105373133,
ENSG00000289959, OFD1, PIGA, LOC100132857, RPS6KA3, ENSG00000288832, SAT1, SAT1-DT, LOC127933115, KLHL15, PCYT1B, TAB3, DMD, RPGR, MID1IP1, AF241728.2, ENSG00000289570, AC092268.2, CASK, MAOB, NDP, MIR222, MIR221, ENSG00000236751, KRABD4,
RGN, UBA1, CDK16, UXT, UXT-AS1, ENSG00000291285, FTSJ1, WDR13, WAS, PQBP1, TIMM17B, PIM2, OTUD5, ENSG00000288908, WDR45, ENSG00000288053, MAGIX, MIR532, MIR188, CLCN5, DGKK, MAGED1, HUWE1, MAGED2, PFKFB1,
NBDY, SPIN3, SPIN4, AMER1, AL356317.2, AL158141.1, FOXO4, GJB1, HDAC8, ENSG00000285547, RN7SL648P, UPRT, ABCB7, PGK1, TSPAN6, ENSG00000225839, BTK, RPL36A, RPL36A-HNRNPH2, ARMCX5, ARMCX5-GPRASP2, SLC25A53, RIPPLY1, RBM41, COL4A5,
COL4A6, NXT2, MIR3978, ALG13, SLC6A14, IL13RA1, ENSG00000227864, RNY3P16, SLC25A5, SLC25A5-AS1, UBE2A, RPL39, LOC107985694, RNU7-69P, STAG2, OCRL, LOC105373334, UTP14A, MBNL3, ENSG00000232068, PHF6, LINC00629, MOSPD1, LINC02243, ARHGEF6,
FMR1, FMR1-AS1, ENSG00000274086, EOLA1, ENSG00000241489, EOLA1-DT, EOLA2, EOLA2-DT, ENSG00000260081, CCNQ, BCAP31, ARHGAP4, HCFC1, TMEM187, RPL10, AC245140.2, RN7SL697P, FAM3A, IKBKG, DKC1, FUNDC2, VBP1, VAMP7, TRIM60P1Y, ENSG00000231988,
ENSG00000114374, TMSB4Y, ENSG00000290853, ENSG00000234620, KDM5D, KDM5D-DT, EIF1AY, TTTY10
